# ALZHEIMER DISEASE AND AGE OF ONSET

Organism: Homo sapiens
Source: Enrichr library GWAS Catalog 2025
Set type: genes mapped to variants associated with a trait
Resource: https://www.ebi.ac.uk/gwas

Genes (23):
FGF10 GRIN3A APOE CDKAL1 DST HTR7 ZNF599 SH3RF1 MAP3K21 NR3C2 PPP4R3A ZNF273 OSBPL6 FOXE1 CDC5L FARP1 ZNF804A FAT1 SIK1 MTRES1 KCNN2 DDX18 PTPRG
